GO term: formate biosynthetic process
Species: Bos taurus
Database: Gene Ontology annotations
Description: The chemical reactions and pathways resulting in the formation of formate, also known as methanoate, the anion HCOO- derived from methanoic (formic) acid.
Identifier: GO:0015943
Synonyms: formate anabolism; formate biosynthesis; formate formation; formate synthesis; formic acid biosynthesis; formic acid biosynthetic process
Parent terms: is a formate metabolic process; is a monocarboxylic acid biosynthetic process
Aspect: biological process
Evidence codes: IEA electronic annotation

Genes annotated directly (3):
- MTHFD1L (methylenetetrahydrofolate dehydrogenase (NADP+ dependent) 1 like): involved in, IEA
- MTHFD2 (methylenetetrahydrofolate dehydrogenase (NADP+ dependent) 2, methenyltetrahydrofolate cyclohydrolase): involved in, IEA
- SHMT2 (serine hydroxymethyltransferase 2): involved in, IEA
